propionic acidemia
Danio rerio, Alliance of Genome Resources disease annotations

An organic acidemia that involes a nonfunctional propionyl CoA carboxylase affecting conversion of amino acids and fats into sugar for energy.

Identifier: DOID:14701
Synonyms: hyperglycinemia with ketoacidosis and leukopenia; ketotic glycinemia; ketotic glycinemias; ketotic hyperglycinemia; ketotic hyperglycinemias; ketotic II glycinemia
Parent terms: is a organic acidemia; is a amino acid metabolic disorder
Evidence codes: IEA electronic annotation

Associated genes (3):
- b3gat2 (beta-1,3-glucuronyltransferase 2 (glucuronosyltransferase S)): implicated via orthology, IEA based on glct-3 (Cel)
- pcca (propionyl-CoA carboxylase subunit alpha): implicated via orthology, IEA based on PCCA (Hsa), Pcca (Mmu), pcca-1 (Cel)
- pccb (propionyl-CoA carboxylase subunit beta): implicated via orthology, IEA based on PCCB (Hsa)
